# ZNF385D (zinc finger protein 385D)

Organism: Homo sapiens
Source: ChEA3 tissue library, liver
Content: genes co-expressed with the factor in samples of this tissue

Co-expressed genes (300):
RRM2P3, CLK3P2, GSTA6P, CCT6A2P, CCT6A3P, AP000705.8, F13A1, RP11-1180F24.1, LY6G6F, ALOX12, TREML1, CYP2F2P, PF4, GLYATL1P2, PPBP, CXCR2P1, SELP, OR2L13, RGS6, NRGN, CCDC175, AC007906.1, CAPN11, PLAAT1, ZNF271P,
TNNC2, SKAP2, SH3BGRL, PPBPP2, SH3BGRL2, CMTM5, RP11-628J14.1, BEND2, RP3-370M22.8, FAM81B, CFAP161, ARMC3, M1AP, GP6, METTL21EP, SCGB1C2, TMC1, TLR5, MPIG6B, MPL, LIMS1, ITGA2B, FRMD3, GRAP2, GLYATL1P1,
GP9, SPX, TRPC2, RP11-179A10.2, HACD4, LOXHD1, KIF2A, EFHC2, MAP3K7CL, RNF212B, GP1BA, TRAPPC3L, RP11-142C4.4, ZNF185, BANK1, INKA1, ACCSL, PF4V1, PCP2, SCGB1C1, GUCY1B1, NCBP2L, PTCRA, FAM30C, DNM3,
SCFD2, RP11-142C4.5, CPNE5, ENKUR, PIP4P2, SVIP, TM6SF1, STMP1, CAVIN2, DGKG, TPT1P4, TMEM40, CETN4P, CPNE4, DDX11L9, GGTA1P, GNG11, TMEM91, RAB37, RGS10, LSMEM1, LMOD3, GPR55, WHAMMP2, DDX11L1,
GP1BB, C2orf66, LGALS12, TRBV28, E2F6P4, MARCHF2, RP11-550F7.1, DNAH12, MARCKSL1P2, CD226, ELOVL7, ANO2, CTD-3214H19.16, TUBA8, PDE6H, RABGAP1L, PRUNE1, SNN, FO538757.2, MLH3, OR2B6, AL356053.1, MAX, TRBV7-4, SLA2,
ZGLP1, PRR29, FTH1P20, ATL1, AP1S2, ACRBP, DRC7, TRBV7-5, PXT1, SLC18A2, PVALB, ESAM, RP3-399J4.1, ZNF365, FAM30B, PSTPIP2, TLK1, MTURN, ITGB3, P2RX1, MORC1, NT5C3A, RP11-578F21.9, DYTN, DAPP1,
RP11-420K14.3, ASS1P1, H2AC6, DDX11L16, AKAP19, CCL5, RSU1, UBXN11, SMIM5, RPL23AP37, PTGS1, PRKAR2B, WFDC3, CCDC7, TRPC6, NIPSNAP3B, AGBL5, MED12L, FKBP1C, CHRNA2, PLEKHA8P1, DDX11L10, ANKRD55, LY6G5C, TRAPPC1,
CABP5, RARRES2P4, MIR1199, ZFAND1, HMGN2P23, PTP4A2P2, VN1R110P, HNRNPA1P40, AC006116.22, JSRP1, GNG8, ACSBG1, CD40LG, CATSPER1, TUBB1, NAT8B, ARHGAP18, TRBV5-4, PRTFDC1, NT5C3AP1, AP003068.18, AP000580.1, PIP4K2A, ROPN1L, RSPH14,
MFSD1, DDX11L2, TRAPPC2, NEXN, OR2B2, PTGES3L, ARHGEF9, SEC14L5, LY6G6D, DIMT1, ARPC1B, RP5-1055C14.6, WHAMMP3, MMD, CYP2F1, GNAZ, TP53TG3D, TEX9, TBPL1, ITM2A, VAMP7, THEM5, PGBD4P1, GPSM3, CARD16,
H1-6, HPSE, AC097711.1, GLA, CAMTA1, AQP10, TRBV7-2, OST4, C12orf76, BPIFB3, BEX3, GLRA4, KIF28P, SIX3, KIFAP3, RAB4A, POC1B, PCDHGA10, P2RY12, VEPH1, SNAP23, EGF, CTD-2014B16.1, GP5, DAMA-236L13.19,
AC093616.4, TMSB15A, DNAAF11, SLC6A4, SBSPON, PCNP, GSTM5, FTH1P7, FYB1, RP11-349N19.2, LANCL3, STON2, AC006509.7, LY6G6E, CRBN, ZMYND12, RP11-420K14.2, LYPLAL1, NDUFAF4P3, SLFN14, MAPRE2, PTPN18, MINDY1, TAGLN2P1, TRBV7-3,
RUFY1, RD3L, RP11-324H7.1, RGS18, CD28, KCNA3, ZNF438, ARHGAP6, ST3GAL3, DCD, AC138517.4, TXNL4B, RSPH9, TREML3P, HMGN1P6, CARD19, OTOGL, SCLT1, AF146191.1, TTC33, MYZAP, AC006116.14, OVOS2P, UIMC1, LGALSL
